Disease: neurohypophyseal diabetes insipidus
Species: Homo sapiens
Database: GenCC gene-disease validity submissions
Identifier: MONDO:0007450

Genes (1):
- AVP (arginine vasopressin): strong (autosomal dominant, Labcorp Genetics (formerly Invitae)) PMID:27513365 PMID:27539621; supportive (autosomal dominant, Orphanet) PMID:14673472; strong (autosomal dominant, PanelApp Australia) PMID:1840604 PMID:6526016
